chromatin looping
Mus musculus, Gene Ontology annotations

A chromatin organization process that starts with the loading of an extrusion motor (by an SMC family complex) onto the chromatin, followed by chromatin extrusion that stops at loop anchoring sites on the chromosome.

Identifier: GO:0140588
Synonyms: chromatin loop assembly; DNA loop extrusion
Parent terms: is a chromatin organization
Aspect: biological process
Evidence codes: IDA direct assay; IEA electronic annotation; IMP mutant phenotype; ISO sequence orthology; ISS sequence or structural similarity

Genes annotated directly (8):
- Nipbl (NIPBL cohesin loading factor): involved in, IEA
- Hemgn (hemogen): acts upstream of or within, ISS PMID:35297980
- Rad21 (RAD21 cohesin complex component): acts upstream of or within, IMP (occurs in oocyte) PMID:32328639
- Brd2 (bromodomain containing 2): involved in, IDA PMID:28388437; ISO
- Wapl (WAPL cohesin release factor): acts upstream of or within, IMP (occurs in oocyte) PMID:32328639
- Ctcf (CCCTC-binding factor): involved in, IMP PMID:16951251; IDA PMID:26276636; IDA PMID:26527277; IDA PMID:28388437; 3 more
- Hm629797 (cDNA sequence HM629797): involved in, IMP PMID:35412350
- Pcbp2 (poly(rC) binding protein 2): involved in, ISO

Shown not to apply (1):
- Zfp143 (zinc finger protein 143): involved in, IDA PMID:39708803; IDA PMID:39708805
